PD243331
Homo sapiens, Probes & Drugs

Targets (5):
- ALDH1A1 (aldehyde dehydrogenase 1 family member A1): biochemical pActivity 4.85
- KDM4E (lysine demethylase 4E): biochemical pActivity 4.55
- NPC1 (NPC intracellular cholesterol transporter 1): biochemical pActivity 5.25
- POLB (DNA polymerase beta): biochemical pActivity 5.3
- RAB9A (RAB9A, member RAS oncogene family): biochemical pActivity 5.45
